Set: GOBP_FOLIC_ACID_CONTAINING_COMPOUND_METABOLIC_PROCESS
Species: Homo sapiens
Database: MSigDB 2026.2.Hs, GO biological process
Description: folic acid-containing compound metabolic process
Exact source: GO:0006760

Members (27):
AASDHPPT, ALDH1L1, ALDH1L2, ATIC, DHFR, DHFR2, DHFRP1, FOLR1, FOLR2, FPGS, FTCD, GCH1, GGH, MTHFD1, MTHFD1L, MTHFD2, MTHFD2L, MTHFR, MTHFS, MTR, MTRR, SHMT1, SHMT2, SLC19A1, SLC25A32,
SLC46A1, TYMS
